Organism: Homo sapiens
Source: ChEA3 tissue library, pancreas
Content: genes co-expressed with the factor in samples of this tissue

Co-expressed genes (299):
HECA, SNRK, MARCHF8, PALM2AKAP2, MAPKAPK2, EPAS1, SNX18, JAK1, RASSF5, RAPGEF1, ZZEF1, GAB2, GNAQ, RNF19B, S1PR1, MSN, SUSD6, MBD2, SAP30L, ABHD2, MYO1D, GRAP, BICRAL, TSHZ1, ATXN1L,
IQSEC1, KDM7A, ADD1, PDGFRB, PRRX1, MSC, ETS1, JAZF1, MEF2A, ZBTB4, BCL2L11, ARHGEF37, COL15A1, MTMR3, UNC5B, PTPRM, YPEL2, GPR4, GNA13, LRIG1, PREX1, PECAM1, CD93, CYFIP2, PLCL2,
FOXO1, HIPK1, BCL6B, CTDSP2, TRAPPC10, HIPK3, ARHGAP31, PRDM4, RTL6, ZMIZ1, DYNLL2, PDPK1, SNX9, PPM1A, SPECC1L, ANKRD13A, MFSD6, CERK, SOS2, CHST2, BCL2L2, DPP8, XPC, LACC1, DYRK2,
EIF4E3, GNG2, LPIN2, RAB11FIP5, PHC2, CYB561D1, TMCC2, TMEM127, RNF11, PRKCH, KDR, ZNF664, ACVR1, KAT2B, AFF1, MEF2D, TBC1D9, FAM107B, UBE2J1, EPC2, SECISBP2L, CCNY, TEF, MADD, ZMYND11,
MTSS1, FOXN3, LDLRAD4, JCAD, SYNPO, RGL1, RNF6, MTMR10, FOXO3, ZNF592, AFTPH, EGLN1, MACO1, SCAMP5, LPL, SH2B3, CYRIA, MAP1A, VAV3, AC005943.2, GAS7, PRKACA, DOCK10, ZNF853, RAPGEF2,
SLC6A17, ZCCHC2, TP53INP2, ELF1, ZFAND3, PGBD5, ATXN1, NR3C1, PAG1, CNOT6L, BMI1, SYK, ADGRG1, KLF11, TBC1D2B, PPP1R16B, KCTD10, TCF4, BAHD1, SHISAL1, LDLRAP1, RAB27A, PHF2, UBE2Q1, PARP8,
FBXL3, UBXN6, KIF13A, FAM53B, DENND1C, KLF9, GNB1, RIPK1, FYCO1, SHOC2, C21orf91, PDE4B, COL5A3, XYLT1, ARHGEF3, SIK3, RNF10, HEYL, TENT5C, SPATA13, ACBD3, CSGALNACT2, CACNG5, HDAC5, FOXJ2,
APBA1, NR3C2, CPLX2, MAPRE2, SMAD7, SYT11, KCNH2, SMARCA2, NCOA1, FEM1B, DNAJB2, SPRYD3, DDI2, RAB8B, ZNF521, LRCH1, PTPRN, SETD7, TSHZ3, CHMP4B, TPPP, FOXJ3, CPEB2, FYN, IL1R1,
ERG, PPP4R3A, WDR82, NFE2L1, CTSS, PIK3R1, TOP2B, TPRG1L, SLFN5, HOXD8, ATP6V1B2, UBL3, MEGF9, DAB2, WDR37, MRGPRE, FMOD, SIRPA, PJA2, ANXA6, CREBL2, CSDE1, TATDN2, PCDH12, RPL23AP42,
LHFPL2, LMO2, ZFAND5, NR2C2, EEIG1, ADAMTS5, ZRANB1, SMCR8, LIMCH1, TADA2B, CBLB, CRTC3, SIPA1L2, CASC3, CDK14, TAB2, GIMAP6, AKT3, BEND7, RAPH1, RNF103, BRD2, NFIL3, STK40, SCARB2,
SLC6A6, EPB41L3, CARD6, ADAMTS2, MKRN1, GLIS3, ITGA4, DAP, DENND11, GYPC, ECPAS, FAM117A, ANKH, COL6A3, MYCT1, NCOA4, FURIN, SSH1, VAPB, MAPK8IP1, IL11, SMARCA5, ZNF317, VSTM4, CD86,
ZNF148, ZC3H7A, SMPD1, ZEB2, RFTN1, NEDD9, PPP2CB, SLC10A6, BTBD6, DMTN, RHOQ, FBXO7, VPS39, CEP120, ARL8B, ATF4, CDYL2, VWA7, PNMA1, KLF3, ZBED1, FOXO4, GIMAP5, RASGRF2

Transcription factor: KLF13 (KLF transcription factor 13)
